negative regulation of telomeric D-loop disassembly (GO:1905839)
Homo sapiens, miEAA, GO Annotations indirect mature

microRNAs (126):
- hsa-miR-6884-5p
- hsa-miR-149-3p
- hsa-miR-183-5p
- hsa-miR-96-5p
- hsa-miR-490-3p
- hsa-miR-6742-3p
- hsa-miR-3666
- hsa-miR-6512-3p
- hsa-miR-6790-3p
- hsa-miR-939-3p
- hsa-miR-3135b
- hsa-miR-92a-3p
- hsa-miR-4680-5p
- hsa-miR-7158-3p
- hsa-miR-6128
- hsa-miR-3929
- hsa-miR-593-5p
- hsa-miR-5189-5p
- hsa-miR-766-3p
- hsa-miR-6510-3p
- hsa-miR-130a-3p
- hsa-miR-130b-3p
- hsa-miR-6808-5p
- hsa-miR-1248
- hsa-miR-7106-5p
- hsa-miR-3689b-3p
- hsa-miR-3652
- hsa-miR-7703
- hsa-miR-504-3p
- hsa-miR-558
- hsa-miR-661
- hsa-miR-301b-3p
- hsa-miR-4295
- hsa-miR-23a-3p
- hsa-miR-3187-5p
- hsa-miR-203b-3p
- hsa-miR-6883-5p
- hsa-miR-6086
- hsa-miR-4430
- hsa-miR-1827
- hsa-miR-1273h-5p
- hsa-miR-4522
- hsa-miR-3689c
- hsa-miR-4728-5p
- hsa-miR-6779-5p
- hsa-miR-2467-3p
- hsa-miR-6821-3p
- hsa-miR-6511a-5p
- hsa-miR-3612
- hsa-miR-4487
- hsa-miR-6776-5p
- hsa-miR-125a-3p
- hsa-miR-301a-3p
- hsa-miR-4793-3p
- hsa-miR-4683
- hsa-miR-4649-3p
- hsa-miR-1233-3p
- hsa-miR-5692a
- hsa-miR-6860
- hsa-miR-1225-3p
- hsa-miR-455-3p
- hsa-miR-377-5p
- hsa-miR-3664-5p
- hsa-miR-4768-3p
- hsa-miR-7851-3p
- hsa-miR-124-3p
- hsa-miR-764
- hsa-miR-7854-3p
- hsa-miR-3689a-3p
- hsa-miR-129-5p
- hsa-miR-4433a-3p
- hsa-miR-6134
- hsa-miR-155-5p
- hsa-miR-30b-3p
- hsa-let-7e-5p
- hsa-miR-26b-5p
- hsa-miR-541-3p
- hsa-miR-508-5p
- hsa-miR-940
- hsa-miR-1285-3p
- hsa-miR-346
- hsa-miR-3160-3p
- hsa-miR-378a-5p
- hsa-miR-106a-3p
- hsa-miR-665
- hsa-miR-5197-5p
- hsa-miR-1910-3p
- hsa-miR-6888-5p
- hsa-miR-650
- hsa-miR-3940-3p
- hsa-miR-572
- hsa-miR-4478
- hsa-miR-15b-5p
- hsa-miR-6516-5p
- hsa-miR-122-5p
- hsa-miR-6506-3p
- hsa-miR-612
- hsa-miR-6780a-5p
- hsa-miR-7160-5p
- hsa-miR-7162-3p
- hsa-miR-6893-5p
- hsa-miR-767-5p
- hsa-miR-3120-5p
- hsa-miR-1247-3p
- hsa-miR-196a-3p
- hsa-miR-6799-5p
- hsa-miR-3934-5p
- hsa-miR-4252
- hsa-miR-4257
- hsa-miR-6785-5p
- hsa-miR-454-3p
- hsa-miR-6888-3p
- hsa-miR-218-5p
- hsa-miR-4722-5p
- hsa-miR-6746-5p
- hsa-miR-3192-5p
- hsa-miR-6499-3p
- hsa-miR-542-3p
- hsa-miR-485-5p
- hsa-miR-5088-3p
- hsa-miR-139-3p
- hsa-miR-4635
- hsa-miR-1228-5p
- hsa-miR-654-5p
- hsa-miR-6849-3p
- hsa-miR-6720-5p
